FOXK2 (forkhead box K2)
Homo sapiens, ChEA3, GTEx co-expression library

Content: the 300 genes whose expression follows the factor's most closely across GTEx samples

Co-expressed genes (300):
POLR3E ABCF1 KPNA6 ZBTB43 GTF2IRD1 ADRM1 PSMD11 UTP4 EIF4G1 NPLOC4 PSMD3 URB2 DNAJC2 MRM3 FBXO10 NOP16 TWNK BMS1 POLR3D NOC2L ATAD3A COPS3 TSR1 CARM1 ODC1
WDR74 TIMM29 CLIP1 EIF2B4 FAM222B FAF1 RRP12 OGFOD1 PGAM5 PSME4 MIOS PRKAR2A DPH2 MRPL14 ABCF2 UTP11 GNL2 PSMD2 BYSL TMEM201 ZNF778 YBX3 PCNT PSMD12 USP7
OTUD4 PLAA NAA35 EIF3B GID4 MKNK2 E2F6 TRAPPC2B ECPAS FYTTD1 CHERP TOX4 PTCD1 GTPBP4 KCMF1 GOLGA4 NAF1 PDCD2L RAD23B METTL22 BRD4 PSMD7 ZNF584 SPRTN AIMP2
KPNA1 TBL3 RAD23A ZRANB1 CEBPZ ZNF628 FHIP1A AMOTL1 NOL10 PRCC TMEM11 LRRC47 SRP68 UBAP2 USP38 HECTD1 HSF2 FASTKD5 EMC6 RPAP1 LIG3 NAA30 STX7 MAFA UBAC1
SUPV3L1 MRPL36 EIF1AD NUP88 PPTC7 SMTNL2 UBFD1 KEAP1 NOL6 CUL4A POLR2D TBC1D22B COX10 ETF1 ZW10 TBX1 RNF126 NUDT19 NTMT1 KANSL2 LINC01996 IP6K3 RIOK1 FASTKD4 RPTOR
UBE3C STK40 ATG4D PRKRA PHF20 ASB12 NAA50 CHMP1B CLTCL1 HIF1AN ALKBH5 ILRUN ALPK3 MTPAP NFX1 NRDC EYA4 KLHL40 DDX19A PREP UBE3A PSMC1 CTU2 KARS1 NAA15
CSNK2A1 TRMT6 DNAJA3 NOP14 ARIH1 KCNJ11 CHAF1B FHL3 BCL2L13 POPDC1-AS1 TMEM233 PSMC4 WAPL MRPS18A AMFR ATG9A TADA2B DCAF6 KLHL30 TRIM63 POLR1A JPH1 PHKA1 C19orf47 EIF3J
KLHL21 RYR1 PPP3CC THAP4 TRIM72 DNAJB6 DHX37 TLK2 WDR43 DUSP13B SLC22A5 FOXK1 PRICKLE3 FXR1 ADSL UCHL3 CKM CAMSAP1 PINX1 DHX36 FEM1A CFAP61 NFIC TACC2 WHAMM
RANBP2 EPS15L1 MRLN PDE4D RAPSN MAST2 OBSCN DNTTIP2 OPTN PRPF4 YRDC PSMD8 ASB2 SLC19A2 NOC4L CDK7 HSPA14 CAND2 REXO4 UCP3 PSMD1 GCN1 SIX4 ZNF16 NEDD4
XPO5 SLAIN2 RPUSD4 PPP1R27 CYB5R1 NOM1 FLII KLHL41 EGLN1 ENO3 UBQLN1 GRWD1 EXOSC7 PYGM JSRP1 TIMM44 KPNA3 DVL1 NUFIP1 TEAD4 COA8 CUL1 SLC35E4 ZNF543 UBIAD1
LINGO4 PDCD11 TSSC4 USO1 RPUSD3 LBX1 P2RY2 VCP POLRMT RNPS1 EIF2S1 EXOSC6 KPNA4 SLC35E1 RWDD4 TESK1 MYO18B PTP4A1 BOD1 ZNF35 PSMC2 FAM174A MCAT SMYD4 SYPL2
BRF2 GPATCH4 WDR5 ZNF324B POLE3 HDAC4 AP4E1 NEU3 IBA57 NOP2 PROB1 SMIM2-IT1 TAF4 ABLIM2 SNORA31B ADD3 STAC3 SDAD1 NFATC3 IFRD2 LTV1 FMR1 PPAN SNORD116-12 ZNF598
